Relations of Homo sapiens TM9SF4 in curated interaction databases, through Pathway Commons

TM9SF4 interacts with ABCF2 (IntAct/BioGRID) [PMID 26496610]; APLNR (BioGRID) [PMID 33961781]; ASPH (BioGRID) [PMID 33961781]; ATP1B3 (BioGRID) [PMID 26186194]; ATP5PD (IntAct/BioGRID) [PMID 26496610]; B4GAT1 (BioGRID) [PMID 33961781]; C11orf87 (BioGRID) [PMID 33961781]; CALD1 (IntAct/BioGRID) [PMID 26496610]; CDCA7L (IntAct/BioGRID) [PMID 26496610]; CEP44 (IntAct/BioGRID) [PMID 26496610]; CLEC2D (BioGRID) [PMID 33961781]; CLRN2 (BioGRID) [PMID 33961781]; CXCR4 (BioGRID) [PMID 33961781]; DRD3 (BioGRID) [PMID 33961781]; ELAVL1 (BioGRID) [PMID 19322201]; EMP3 (BioGRID) [PMID 33961781]; ERMP1 (BioGRID) [PMID 26344197]; F3 (IntAct/BioGRID) [PMID 26186194, 28514442, 33961781]; FAM162A (BioGRID) [PMID 22939629]; FAM174A (BioGRID) [PMID 33961781]; FAM3B (IntAct/BioGRID) [PMID 28514442, 33961781]; FCF1 (IntAct/BioGRID) [PMID 26496610]; FZD7 (BioGRID) [PMID 33961781]; GP9 (BioGRID) [PMID 33961781]; GPBAR1 (BioGRID) [PMID 33961781].
TM9SF4 interacts with GPR182 (BioGRID) [PMID 33961781]; GPR45 (BioGRID) [PMID 33961781]; GPR55 (BioGRID) [PMID 33961781]; GZMH (BioGRID) [PMID 33961781]; H1-10 (IntAct/BioGRID) [PMID 26496610]; H1-5 (IntAct/BioGRID) [PMID 26496610]; H2AZ2 (IntAct/BioGRID) [PMID 26496610]; HNF4A (BIND) [PMID 14988562]; HNRNPL (BioGRID) [PMID 28611215]; HSPA8 (BioGRID) [PMID 32687490]; ICAM2 (BioGRID) [PMID 33961781]; IGF2R (BioGRID) [PMID 22939629]; ITSN2 (IntAct/BioGRID) [PMID 26496610]; KCNK1 (BioGRID) [PMID 33961781]; KDM5A (IntAct/BioGRID) [PMID 26496610]; KLK15 (BioGRID) [PMID 33961781]; KLK5 (BioGRID) [PMID 33961781]; KLRC3 (BioGRID) [PMID 33961781]; LAMP1 (BioGRID) [PMID 22939629]; LMAN2 (BioGRID) [PMID 26344197]; LPAR1 (BioGRID) [PMID 33961781]; LRRC31 (BioGRID) [PMID 33005030]; MKRN2 (IntAct/BioGRID) [PMID 26496610]; MTOR (IntAct) [PMID 29125601]; NSMCE2 (IntAct/BioGRID) [PMID 26496610].
TM9SF4 interacts with OASL (IntAct/BioGRID) [PMID 26496610]; P2RY2 (BioGRID) [PMID 33961781]; P2RY8 (BioGRID) [PMID 33961781]; PCDHGA9 (BioGRID) [PMID 33961781]; PHF14 (IntAct/BioGRID) [PMID 26496610]; PTAFR (BioGRID) [PMID 33961781]; RAB1A (BioGRID) [PMID 26344197, 35271311]; RAB5A (IntAct) [PMID 19893578]; RIOK3 (IntAct/BioGRID) [PMID 26496610]; RNF170 (IntAct/BioGRID) [PMID 26496610]; RNF4 (BioGRID) [PMID 29180619]; RPAP3 (IntAct/BioGRID) [PMID 26496610]; RPN2 (IntAct/BioGRID) [PMID 26496610, 36168628]; S100A6 (IntAct/BioGRID) [PMID 26496610]; S1PR4 (BioGRID) [PMID 33961781]; SACM1L (IntAct/BioGRID) [PMID 26496610, 35271311]; SCAMP3 (IntAct/BioGRID) [PMID 26496610]; SGCA (BioGRID) [PMID 33961781]; SGPL1 (BioGRID) [PMID 26344197]; SHISAL1 (BioGRID) [PMID 33961781]; SIRT6 (IntAct/BioGRID) [PMID 26496610]; SLC1A1 (BioGRID) [PMID 33961781]; SLC22A9 (BioGRID) [PMID 33961781]; SLC25A12 (IntAct/BioGRID) [PMID 26496610]; SP140L (IntAct/BioGRID) [PMID 26496610].
TM9SF4 interacts with SPCS2 (BioGRID) [PMID 22939629]; STX12 (BioGRID) [PMID 26344197]; STX7 (BioGRID) [PMID 26344197]; TGOLN2 (BioGRID) [PMID 35696571]; TMED2 (BioGRID) [PMID 26344197]; TMEM106B (BioGRID) [PMID 33545068]; TMEM161A (IntAct/BioGRID) [PMID 26496610]; TMPRSS5 (BioGRID) [PMID 33961781]; TMX2 (BioGRID) [PMID 22939629]; TP53 (BioGRID) [PMID 32807901]; TRIM25 (BioGRID) [PMID 29117863]; TRIM67 (BioGRID) [PMID 36215168]; TSPAN11 (IntAct/BioGRID) [PMID 28514442, 33961781]; TSPAN15 (BioGRID) [PMID 33961781]; TSPAN3 (BioGRID) [PMID 33961781]; UPK2 (BioGRID) [PMID 33961781]; UQCRFS1 (BioGRID) [PMID 22939629]; VIPR1 (BioGRID) [PMID 33961781]; VNN2 (BioGRID) [PMID 33961781]; ZC3H15 (IntAct/BioGRID) [PMID 26496610]; ZNF800 (IntAct/BioGRID) [PMID 26496610]; ZRANB1 (BioGRID) [PMID 35944360].